Disease: Portal hypertensive gastropathy
Species: Homo sapiens
Database: DisGeNET, all sources
UMLS: C0580174
Class: Disease or Syndrome

Score below 0.1, mostly text-mined (24):
- BBC3 (BCL2 binding component 3)
- ARRB1 (arrestin beta 1)
- AFP (alpha fetoprotein)
- FAS (Fas cell surface death receptor)
- FASLG (Fas ligand)
- BCL2 (BCL2 apoptosis regulator)
- CD34 (CD34 molecule)
- IL6 (interleukin 6)
- RELA (RELA proto-oncogene, NF-kB subunit)
- SYT1 (synaptotagmin 1)
- TNF (tumor necrosis factor)
- FZD4 (frizzled class receptor 4)
- LPAR3 (lysophosphatidic acid receptor 3)
- LGR6 (leucine rich repeat containing G protein-coupled receptor 6)
- GORASP1 (golgi reassembly stacking protein 1)
- WNK1 (WNK lysine deficient protein kinase 1)
- MRGPRX3 (MAS related GPR family member X3)
- MRGPRX4 (MAS related GPR family member X4)
- GPR151 (G protein-coupled receptor 151)
- OXER1 (oxoeicosanoid receptor 1)
- GPRC6A (G protein-coupled receptor class C group 6 member A)
- MRGPRX1 (MAS related GPR family member X1)
- VN1R17P (vomeronasal 1 receptor 17 pseudogene)
- GPR166P (G protein-coupled receptor 166, pseudogene)
